# Chromoblastomycosis

Organism: Homo sapiens
Source: Harmonizome dataset DisGeNET Gene-Disease Associations
Set type: disease
Association: gene-disease associations curated from genetic association studies
Measurement: genetic association by data aggregation from genome-wide association and other genetic association studies

A subcutaneous mycosis that is a chronic subcutaneous fungal infection, which presents as nodular or verrucoid, ulcerated, or crusted skin lesions on exposed areas of skin caused by Fonsecaea pedrosoi, Fonsecaea compacta, Cladophialophora carrionii or Phialophora verrucosa. Histological examination reveals muriform cells (with perpendicular septations) or thick walled, dark-colored, rounded forms (copper pennies) that are characteristic of this infection. (Human Disease Ontology, DOID_1562)

Genes (6):
IL17A CLEC7A NLRP3 IFNG HLA-A IL1B

Link: https://www.disgenet.org/browser/0/1/0/C0008582
